# Solute carrier family 43 (SLC43)

Organism: Homo sapiens
Source: HGNC gene groups

References: PMID:23268354.

Members (3):
- SLC43A1 (solute carrier family 43 member 1)
- SLC43A3 (solute carrier family 43 member 3)
- SLC43A2 (solute carrier family 43 member 2)

Identifier: HGNC group 2193
Parent terms: subgroup of Solute carrier families (SLC)
